Relations of Homo sapiens CGB3 in curated interaction databases, through Pathway Commons

CGB3 interacts with APP (BioGRID) [PMID 21832049]; CFTR (IntAct) [PMID 35156780]; CGA (IntAct/DIP/BioGRID/HPRD) [PMID 7922031, 8202136, 10373373, 10563789, 31467278]; CLSTN3 (BioGRID) [PMID 33961781]; DDX39A (BioGRID) [PMID 32393512]; DNAJC5 (IntAct/BioGRID) [PMID 29997244]; FBLN1 (BioGRID) [PMID 33961781]; GPHA2 (IntAct) [PMID 12045258]; IGSF3 (BioGRID) [PMID 33961781]; LHCGR (HPRD) [PMID 2254302]; NID2 (BioGRID) [PMID 33961781]; NLGN3 (IntAct/BioGRID) [PMID 25464930]; PLAC1 (BioGRID) [PMID 33961781]; SMCP (IntAct/BioGRID) [PMID 32296183]; TRIP6 (BioGRID) [PMID 33961781].
CGB3 is in a complex with CGA (IntAct) [PMID 7922031, 14681455].